PMC2999557-pone.0015082.s014.xls-ZNF274 GeneInfo M13 M11 M1-Gene Symbol ZNF274
Homo sapiens, Enrichr library Rummagene transcription factors

Study: PMC2999557
Set type: gene sets mined from supplementary tables of open-access papers
Resource: https://rummagene.com/

Genes (159):
STT3B, OR1L6, CNTN5, ZNF454, ZSCAN18, ZFP3, ZNF136, MRPS17, ELMO1, ZFP2, SNRPN, ZNF780A, OOSP2, SHH, SNURF, ZNF670, SOX6, ZFP37, ZNF160, ZNF383, UXS1, ZNF7, RSPRY1, ZNF287, ZNF354A,
ARHGAP30, ZFP82, ZNF846, ZNF124, ZNF569, TPTE, WNT7A, GC, GRM4, ZNF566, LSM14B, GNPAT, RPSA, ZNF2, SOX5, CELF2, ZNF182, FAM178B, ZNF708, ZNF436, ZNF208, GLRX3, ZNF274, PCDHA1, TMPRSS4,
ZNF117, ZNF471, ZNF418, USP29, ZNF99, ZNF267, ZNF841, NAT2, ZNF91, CDK6, ZNF420, ZNF558, MICB, ZNF878, ZNF595, ZNF600, ZNF121, ZNF722, NR2E3, ZNF329, GSS, ZNF260, DEFB115, ZNF354B, THNSL2,
ZNF583, AHSP, ITSN1, SCCPDH, ZNF263, ZNF180, ZNF12, RPSA2, ZNF880, GTPBP10, ZNF679, SEMA4B, ZNF397, ZNF665, IL1R1, ZNF732, NEK4, ZNF490, PHLPP1, CREBL2, ZNF728, SPRY3, CTDP1, SLC6A8, FNDC3A,
ZNF735, KRABD5, ZNF493, ZNF726, MICA, RPS6KC1, ZNF780B, GPR39, ZNF605, RBFOX2, ZNF716, TRIM41, MYO16, ACRBP, ZNF557, ZNF483, ZNF248, KIAA1614, ZNF90, ZNF333, CHST9, NAT1, ZNF729, ZNF486, TPTE2,
ZNF484, ZNF146, MTM1, ZNF347, ZNF506, ZNF354C, HDAC9, ZNF606, ZNF426, ZNF667, ZNF268, MAP4K5, ZNF184, ZNF836, RAB3GAP2, IMMP2L, ZNF852, MAPK9, ZNF718, ZNF23, ANKIB1, ZKSCAN7, ZFP69, ZNF251, TRIO,
IGF1R, ZNF239, ZNF709, ZFP1, ZFP14, GORASP2, OR1L4, PCDHB15, ZNF107
